Organism: Sus scrofa
Source: Gene Ontology annotations
Aspect: molecular function
Evidence codes: IEA electronic annotation

Genes annotated directly (1):
- NMU: enables, IEA

GO term: neuromedin U receptor binding
Binding to one or more specific sites on a neuromedin U receptor.
Identifier: GO:0042922
Parent terms: is a neuropeptide receptor binding
